Organism: Homo sapiens
Source: DIANA-TarBase v9

Targets supported by HITS-CLIP (248):
AAK1, ACBD7, ADGRV1, ALKBH1, ALPK3, AMPH, AP1G2, ARHGEF12, ARL1, ASMTL, ATG14, ATP1A2, ATP2A3, ATP2B4, ATP5F1B, BCLAF1, BLTP1, BMP2K, BOD1L1, BPTF, BTBD8, C5orf24, CAPN1, CASR, CBFA2T2,
CCDC186, CCND2, CCT3, CDC42BPA, CDC42BPB, CDK11A, CDKL2, CEP290, CKAP5, CLIP2, CLSTN1, CMTM4, CNOT1, CNOT3, CNTN1, CPE, CREB3L4, CREBBP, CREM, CRIP2, CTSA, CUL1, CUZD1, CYFIP2, CYLD,
DDB1, DGCR6, DIDO1, DMTN, DNER, DNM1, DSG2, DSP, DST, DUSP16, DYNC1H1, ECE1, EEF1G, ELF1, ENSG00000255508, ENSG00000260836, ENSG00000285542, ENSG00000286192, FAM13B, FAM24B-CUZD1, FBLN1, FBXW4, FGFR1OP2, FLNA, FLNC,
FOXO1, FRYL, GAB1, GALC, GAS2L1, GBF1, GDI1, GLG1, GNAO1, GON4L, GRB7, GSK3B, GTF2A1, GTF3C1, H4C16, HCLS1, HDGFL3, HECTD1, HERC4, HIPK1, HLF, HMGXB3, HSP90AB1, IDE, ING4,
IPO5, IRAG1, JAK1, JAM2, JUND, KCNB2, KIF18A, KIF1B, KIF5C, KRR1, LAPTM4B, LARP6, LHFPL2, LMTK2, LPCAT4, LRP6, LUC7L3, MAP1B, MAP4, MAPK6, MARCHF5, MBNL1, MEIS2, MGST3, MIA2,
MPDZ, MRFAP1, MRM2, MRPS34, MRPS35, MRTFB, MTA3, NCBP3, NCOA4, NDRG1, NDUFB7, NF1, NLK, NRCAM, NRXN3, NT5C2, OGA, OLFM3, PAFAH1B1, PAK1, PBX1, PDLIM1, PEG10, PIK3C3, PIKFYVE,
PJA2, PKN2, PLD3, PLEKHA6, PLEKHG3, PMF1, PMF1-BGLAP, PPP1R7, PROS1, PSMB4, PSMC2, PTPN21, PTPN4, PTPN5, RAB1A, RAB5C, RB1CC1, RBM23, RCAN2, RELA, RIMS2, RNF13, RPH3A, RPL7, RPS17,
RPS3, RRAGD, RUFY3, SARS1, SATB1, SCG2, SEL1L3, SEMA3E, SHOC2, SIPA1L3, SKIC8, SLC2A13, SLC6A1, SLK, SMAP1, SMAP2, SMARCA2, SMARCC2, SMURF1, SNX10, SOCS3, SOX2, SPIN1, SPTAN1, SPTBN1,
SRSF4, ST13, STRBP, STX12, STYXL2, SUPT16H, SV2B, SYNE1, TAPT1, TARDBP, TBC1D9, TJP1, TMEM168, TNS1, TRAPPC1, TRAPPC3, TRIM36, TRRAP, TSKU, TSPAN15, TTN, TUBA1B, TUBB, TUBE1, UBQLN2,
UBQLN4, UNC13C, UNC45A, UNC79, USP38, VBP1, VPS50, WBP2, WDFY3, WNK1, XPO6, YKT6, YY1, ZBTB11, ZFR, ZKSCAN1, ZMYND11, ZNF134, ZNF18, ZNF655, ZNF664, ZNF792, ZW10

Targets supported by HITS-CLIP, PAR-CLIP (15):
- BTG2 (BTG anti-proliferation factor 2)
- CELF1 (CUGBP Elav-like family member 1)
- COX5A (cytochrome c oxidase subunit 5A)
- IDH1 (isocitrate dehydrogenase (NADP(+)) 1)
- KLHL24 (kelch like family member 24)
- MAPKAPK2 (MAPK activated protein kinase 2)
- MSL2 (MSL complex subunit 2)
- MYLIP (myosin regulatory light chain interacting protein)
- NCOA2 (nuclear receptor coactivator 2)
- PAPOLA (poly(A) polymerase alpha)
- POLE3 (DNA polymerase epsilon 3, accessory subunit)
- TBL1XR1 (TBL1X/Y related 1)
- TENT5C (terminal nucleotidyltransferase 5C)
- TOP2B (DNA topoisomerase II beta)
- ZEB2 (zinc finger E-box binding homeobox 2)

Targets supported by PAR-CLIP (334):
HNRNPUL1, NOL4L, HUWE1, SIPA1L1, CCT5, EIF4EBP1, DYRK1A, PKM, STIP1, TNPO1, UBE2C, MAPK1, PDLIM4, SNX12, KPNA5, SNRNP200, ELF4, EEF2, LMNB2, SNRPB, SLC3A2, MYC, ARIH2, KMT2E, ACTR5,
TNRC18, TSC22D2, EXTL3, TIPRL, CASP8AP2, CDK6, DHRS3, PSMB6, TEX10, TBC1D10B, TEAD2, ERF, ZNF426, INPP5K, AFF4, LONRF1, ANKRD17, STK24, LACTB, EIF4G2, IGFBP3, TOP1, EIF1, TFAM, PFAS,
VAMP3, TSPYL2, MRPL15, U2SURP, TMEM39A, THAP5, CCDC6, SREK1, ARMC8, SIKE1, CHD9, LPIN1, TNFAIP3, KPNA6, ATL3, EZR, LRIF1, H2AC13, ZNF195, SBF1, IRS1, GORASP2, PRKCD, POLR1D, NSRP1,
CSTPP1, SIX4, SHPK, HECW2, THRA, CALM1, TRIM5, OGFOD1, TGIF2, RAB23, PSAT1, RAB3GAP2, DMTF1, ZC3H12A, FOXP1, ABHD14B, DRG1, FARSA, PCBP1, GPI, FUS, NFIB, PLP2, MDC1, CLPTM1,
UBXN6, ENSG00000284292, EIF3B, TNFAIP2, MARS1, TCF20, PSME4, SLC30A6, ATXN2L, BTRC, NAA25, MARCHF7, RALGAPB, LSM14B, MFHAS1, QKI, MTUS1, FAM222B, VPS45, PRKAG1, REV3L, ZNF93, ZNF12, ZNF143, IPO9,
ZDHHC7, SKI, CUBN, BLTP3A, DPH5, EMC8, RBM27, CEP152, BRD3OS, FMNL1, RACGAP1, TARS2, NFATC4, ZMYND8, TRMT112, PNP, SH3BP4, CABLES1, RGS16, GOLPH3, NFE2L2, GOLGA1, ZGRF1, SF3B3, SAMD8,
THOC5, CENPF, HLX, RDH10, MN1, PNN, ACTR2, NUP98, NR2F2, RHOBTB1, NDUFS7, LPAR1, RNF123, RNF10, BRD2, AASDH, RAVER1, OXSR1, SFXN4, IP6K1, FSTL1, ARID5B, EIF4G1, CSNK2A1, RPRD2,
CHD4, SREBF1, EIF2A, C8orf58, CLUH, PPIB, CEBPG, TIPARP, PRRC2C, TRANK1, BST2, SMARCE1, PLXND1, GPR157, TXLNG, SNX24, NIPBL, RNF182, ZNF678, POLR1A, EIF5A, SERTAD3, IGF1R, GTPBP4, KIFAP3,
RABEP1, UBE2Z, YME1L1, NHLRC2, STAC3, DYNLRB1, KCTD17, JMJD4, BCL9, DDX3X, AVL9, RHOF, DNAH17, BRAP, KPNB1, SCAF1, DPY19L3, CTBP1, PCSK9, MICB, OBI1, SENP2, TAOK1, NOS1AP, RO60,
ZBTB25, CENPO, SRRM2, NCAPD2, VPS26B, STON2, TUBGCP3, GRPEL2, SETD1B, MRPS33, RCC1, LATS1, RIMS4, WHAMM, MTF1, APLP2, NPPC, ZNF367, ADNP, ZNFX1, ECHDC1, SF3A1, FBL, ZNF318, ZBED1,
UBE2I, CBLL1, TFAP2A, ZFP91, VPS28, LSM4, SERBP1, ADPRS, PLS3, ATPAF1, ZMYND19, MTPN, ZFHX3, SON, PUF60, NCDN, RPL11, H2BC5, DDX6, RACK1, PSMA5, NFYC, AHCYL1, TARS1, EIF2B4,
EDEM3, ARFIP2, HSPBAP1, DAZAP1, SFMBT1, PEX19, ZNF436, MT-ND1, MAP3K4, ARMCX5-GPRASP2, BMP2, ATL2, RNPEP, BRD8, YY1AP1, JADE1, KANSL1, ANP32E, ULBP3, DERL1, STRN, CXCR4, RIN2, LOC128125822, NUP205,
TEAD1, PMAIP1, TMEM101, PLAGL1, DCLRE1B, KANSL1L, LSM11, ELMO2, AGO2, CDC5L, FBXO21, ERP29, TENM1, NDUFS5, SGTA, SLC45A4, KIF3B, UCK2, SF1, TNPO2, GJC1, PRDX3, MIDN, UBE2D2, HM13,
TXNRD1, GNB2, ZNF724, KMT2D, MTHFD1, HIF1A, EXT1, CDCA8, ZNF883

microRNA: hsa-miR-23b-5p
